Organism: Caenorhabditis elegans
Source: Gene Ontology annotations
Aspect: biological process
Evidence codes: IMP mutant phenotype

Genes annotated directly (1):
- spv-1 (F-BAR domain-containing protein;Spermathecal Physiology Variant): involved in, IMP (has input cdc-42) PMID:26578656

Further genes annotated to more specific terms (2):
toca-1 toca-2

GO term: regulation of protein localization to cell-cell junction
Any process that modulates the frequency, rate or extent of protein localization to cell-cell junction.
Identifier: GO:0150106
Parent terms: is a regulation of protein localization
Regulates: regulates protein localization to cell-cell junction
Child terms with annotated genes: negative regulation of protein localization to cell-cell junction (2); regulation of protein localization to adherens junction (2)
